# SCRT1 (scratch family transcriptional repressor 1)

Organism: Homo sapiens
Source: ChEA3 tissue library, muscle
Content: genes co-expressed with the factor in samples of this tissue

Co-expressed genes (300):
AC008592.3, OR2K2, CTC-559E9.12, FAM53B, UBAP1, C1orf56, THEM6, KCTD2, MIR1199, DNAJB2, ATG9A, FAM222B, RNF208, TOLLIP, IDH3A, CDIP1, CNPPD1, CDCA4P4, RNF10, NFE2L1, RP11-73M18.2, FAM219A, KCMF1, ABCD1, SNN,
TP53INP2, UCK1, SLC33A2, STK40, ANO8, RP11-599B13.6, KLC2, TMOD1, MRM1, RAB5IF, VPS37C, MAP3K10, TUSC2, CKM, PSMD3, ZBTB7B, DOHH, DGAT1, MOAP1, BAG6, ZBTB42, SLC35A4, HDAC11, MT-ND2, POMGNT2,
GNG7, DDX28, SLC6A8, MCAT, TOM1L2, ZER1, RAB40C, GLTPD2, MPND, TBC1D25, TAF6L, ZNF319, FAM234A, PWWP2B, BORCS6, CCDC106, LSMEM2, ZNF672, PCMT1, KLHDC9, FBXL15, KLHL21, MIGA2, ANXA9, FAM78A,
MOB2, SDR39U1, PREP, STK11, MAPKAPK2, RBM38, SURF1, ATG4D, TAB1, FRAT1, FIZ1, CTF1, MAN2A2, RP11-266L9.6, ZNF517, GPATCH3, NPLOC4, GSK3A, FASTK, ZSWIM9, RP3-336K20__B.2, KEAP1, PELI3, MRPL34, FXR2,
MAF1, ZFYVE19, MED25, RSAD1, GEMIN8P4, HSF1, ROGDI, CIAO3, GHITM, PMVK, RP11-395L14.13, GET4, REXO4, PAK6, NECAB3, DYNC1LI1, ACO2, ILRUN, ACTMAP, PPP1R14C, POLRMT, NT5M, HGH1, SPATA2, DYNLL2,
NDUFS2, TLE5, FRS3, RP11-397E7.4, RNPEPL1, MYPOP, TSSC4, CHMP4B, TMED1, USF2, ZNF865, ESRRA, TMUB1, FNTB, EVI5L, TMEM203, PLEKHM2, RP5-1028K7.3, HIRIP3, ULK1, PTGES2, PEX14, CLTB, GDF1, MAFK,
SNTA1, INTS15, CRYAB, CHMP7, IFNLR1, ALDH4A1, RNF167, RGL2, FLOT1, REPIN1, MIB2, RXRB, HSPB7, PIP5K1B, DNAJC4, CITED4, ARRDC1, COASY, WBP2, UBL7, MRPL38, HSPB8, DMAC2, ATP6V0D1, CERS1,
ARMC12, SYNGR2, CUEDC2, AIFM1, MAPKAPK3, VEGFB, DNAJC11, FN3K, MARK4, PLPBP, AKT1S1, PPP1R37, BCL7B, PPIF, WDR88, UBQLN2, AGT, CHADL, ZNF358, FZD9, SPSB3, LLPAC-136A2.1, COX5A, UBE2QL1, NHLRC1,
PPP2R5B, RMND5B, COMTD1, AC004754.3, KLC4, FAM78B, SAMD1, PICK1, SH3BP5L, NDUFA8, UBQLN4, THAP11, ARL8B, INPP5J, SMDT1, IVD, TIMM29, CIAO1, PITHD1, FRAT2, DUS1L, TESK1, FBRSL1, WDR24, NAXD,
PEX5, FUZ, PIGZ, MUL1, TMEM201, GSTM4, TMEM8B, POMGNT1, MRPL12, YWHAG, DEDD, MAP2K7, HRC, SRF, EPS15L1, IRF2BP1, CDK16, PRDX2, PNMT, NR1H2, ARRDC2, HSPBP1, CACNA2D2, PAIP1, TUFM,
CTC-559E9.9, RP11-64B16.2, DECR2, RAB3A, THAP8, PTPA, SYNPO2L, CDK11B, TMEM129, HCCS, NAA80, MRPL10, C6orf136, ANKRD9, CHMP6, TMEM186, EEFSEC, TMEM63B, THAP7, ATP5F1D, MTARC2, MINDY1, ABHD8, SIRT3, ABHD16B,
EXOC3, FABP3, COMMD7, CCDC22, DENND4B, PPP1R3D, MDH2, ABHD14A, DCAF5, ZNF524, GID4, GGA3, SLC25A11, LRRC56, PDHA1, POLL, TMEM74, MUS81, PPP6R1, PTP4A3, PDLIM1, SLC25A23, GRK2, MBD3, DLST
